Organism: Mus musculus
Source: Gene Ontology annotations
Aspect: molecular function
Evidence codes: IBA biological aspect of ancestor; IEA electronic annotation; ISO sequence orthology; ISS sequence or structural similarity

Genes annotated directly (1):
- Cryl1 (crystallin, lambda 1): enables, IEA; ISS; IBA; ISO; 1 more

GO term: L-gulonate 3-dehydrogenase activity
Catalysis of the reaction: L-gulonate + NAD+ = 3-dehydro-L-gulonate + H+ + NADH.
Identifier: GO:0050104
Parent terms: is a oxidoreductase activity, acting on the CH-OH group of donors, NAD or NADP as acceptor
